# MAP2K5 (mitogen-activated protein kinase kinase 5)

Organism: Homo sapiens
Source: KEA3, PhosphoSitePlus 2021 library
Content: substrates from PhosphoSitePlus

Substrates (1):
- MAPK7 (mitogen-activated protein kinase 7)
